# cholecystokinin signaling pathway

Organism: Macaca mulatta
Source: Gene Ontology annotations
Aspect: biological process
Evidence codes: IEA electronic annotation

A G protein-coupled receptor signaling pathway initiated by cholecystokinin binding to its receptor on the surface of a target cell, and ending with the regulation of a downstream cellular process, e.g. transcription.

Genes annotated directly (3):
- CCK (cholecystokinin): involved in, IEA
- CCKAR (cholecystokinin A receptor): involved in, IEA
- CCKBR (cholecystokinin B receptor): involved in, IEA

Identifier: GO:0038188
Synonyms: CCK signaling
Parent terms: is a G protein-coupled receptor signaling pathway
